microRNA set: RP11-356I2.4
Species: Homo sapiens
Database: miEAA, NPInter mature

microRNAs (9):
- hsa-miR-186-3p
- hsa-miR-188-3p
- hsa-miR-204-3p
- hsa-miR-211-3p
- hsa-miR-300
- hsa-miR-365a-3p
- hsa-miR-365b-3p
- hsa-miR-381-3p
- hsa-miR-6866-3p
